Organism: Bos taurus
Source: Gene Ontology annotations
Aspect: molecular function
Evidence codes: IBA biological aspect of ancestor; IDA direct assay; IEA electronic annotation

Genes annotated directly (4):
- LOC790312: enables, IEA; IBA
- LACC1 (laccase domain containing 1): enables, IEA
- PNP: enables, IDA PMID:15047506; IEA; IBA
- A0AAA9TPI6: enables, IEA

Further genes annotated to more specific terms (1):
MTAP

GO term: purine-nucleoside phosphorylase activity
Catalysis of the reaction: purine nucleoside + phosphate = purine + alpha-D-ribose 1-phosphate.
Identifier: GO:0004731
Parent terms: is a pentosyltransferase activity
Child terms with annotated genes: S-methyl-5-thioadenosine phosphorylase activity (2); guanosine phosphorylase activity (3)
